# endothelial - Small Intestine

Organism: Homo sapiens
Source: Enrichr library HuBMAP ASCTplusB augmented 2022
Set type: marker genes of a cell type
Resource: https://hubmapconsortium.github.io/ccf-asct-reporter/

Genes (103):
ACKR1, ACTG2, ADAMTS8, ADTRP, ALPL, ANGPTL2, ARHGEF17, BST1, C17orf78, C1R, C1S, C7, CD36, CILP, CLDN5, CLEC3B, COX4I2, CRYAB, CSPG4, CYP3A4, DCN, DKK3, DNER, DPT, DPYSL3,
ENPEP, EPB41L3, EPHX4, ESRRG, FABP2, FAM162B, FBLN2, FIBIN, FLNC, FXYD6, GAS7, GCNT4, GFRA1, GJA4, GJA5, GLRB, GPT2, HAND2, HOXC5, HSPB2, HSPB7, HSPB8, IFITM3, IGFBP6, IP6K3,
ISLR, JPH2, KCNJ8, LCT, LMOD1, LRCH2, MEDAG, MEOX2, MGP, MRGPRF, MSRB3, NDRG4, NOVA2, PALD1, PAQR5, PCDHB10, PCDHB12, PHYHIP, PID1, PLCD3, PRIMA1, PTPN14, PYGL, RAB3IL1, RASIP1,
RBM24, ROBO4, RSPO3, RTL8B, RUNDC3A, SCARA3, SCN1B, SEMA6D, SERPING1, SH3RF3, SLC28A2, SLC2A5, SLC30A10, SLC51B, SMPX, SOX17, SOX6, SOX7, SULT2A1, TCEAL5, TENT5B, TMEM100, TRHDE, TRPC4, TSPAN11,
UNC5D, VWF, ZG16
